microRNA set: chemokine-mediated signaling pathway (GO:0070098)
Species: Rattus norvegicus
Database: miEAA, GO Annotations indirect mature

microRNAs (2):
- rno-miR-190a-5p
- rno-miR-27b-3p
